Organism: Mus musculus
Source: Gene Ontology annotations
Aspect: cellular component
Evidence codes: IBA biological aspect of ancestor; IDA direct assay; IEA electronic annotation; IMP mutant phenotype; ISO sequence orthology; TAS traceable author statement

Genes annotated directly (4):
- Lat (linker for activation of T cells): is active in, ISO | part of, IBA
- Tespa1 (thymocyte expressed, positive selection associated 1): part of, IDA PMID:28598420; IMP PMID:28598420; TAS PMID:28598420
- Itpr1 (inositol 1,4,5-trisphosphate receptor 1): part of, IEA
- Lcp2 (lymphocyte cytosolic protein 2): part of, IBA; IEA; ISO

GO term: TCR signalosome
A multi-protein complex containing at least the T-cell receptor complex and the LAT (linker for activation of T cells) scaffold protein. Also contains a variety of signaling proteins including co-receptors, kinases, phosphatases and adaptors such as CD8. Connects events on the plasma membrane to distal signaling cascades to ultimately modulate T cell biology.
Identifier: GO:0036398
Synonyms: LAT signalosome; linker for activation of T cells signalosome
Parent terms: is a protein-containing complex
